Organism: Candidozyma auris
Source: Gene Ontology annotations
Aspect: biological process
Evidence codes: IEA electronic annotation

Genes annotated directly (1):
- CJI97_002545: acts upstream of or within, IEA

GO term: biotin biosynthetic process
The chemical reactions and pathways resulting in the formation of biotin, cis-tetrahydro-2-oxothieno(3,4-d)imidazoline-4-valeric acid.
Identifier: GO:0009102
Synonyms: biotin anabolism; biotin biosynthesis; biotin formation; biotin synthesis; vitamin B7 biosynthesis; vitamin B7 biosynthetic process
Parent terms: is a biotin metabolic process; is a water-soluble vitamin biosynthetic process; is a sulfur compound biosynthetic process; is a monocarboxylic acid biosynthetic process
